# JHOM2B

Organism: Homo sapiens
Source: Harmonizome dataset CCLE Cell Line Gene Mutation Profiles
Set type: cell line
Association: gene-cell line associations by mutation of gene in cell line
Measurement: gene mutation by hybrid capture sequencing

A immortal human ovary-derived fibroblast cell line cell that has the characteristics: Human ovary mucinous tubular adenocarcinoma cell line. Cell growth is slow. (Cell Line Ontology, CLO_0051444)

Genes (102):
- AAK1 (AP2 associated kinase 1)
- ABCC3 (ATP binding cassette subfamily C member 3)
- ADAM28 (ADAM metallopeptidase domain 28)
- ADGRG4 (adhesion G protein-coupled receptor G4)
- AKAP12 (A-kinase anchoring protein 12)
- ALPK1 (alpha kinase 1)
- ARFGEF1 (ARF guanine nucleotide exchange factor 1)
- AURKC (aurora kinase C)
- BRAF (B-Raf proto-oncogene, serine/threonine kinase)
- BRDT (bromodomain testis associated)
- CARD10 (caspase recruitment domain family member 10)
- CDKL4 (cyclin dependent kinase like 4)
- CEP43 (centrosomal protein 43)
- CIT (citron rho-interacting serine/threonine kinase)
- CLK1 (CDC like kinase 1)
- CLTCL1 (clathrin heavy chain like 1)
- CNTN1 (contactin 1)
- CTBP2 (C-terminal binding protein 2)
- DACH1 (dachshund family transcription factor 1)
- DGKB (diacylglycerol kinase beta)
- DVL1 (dishevelled segment polarity protein 1)
- DYRK1A (dual specificity tyrosine phosphorylation regulated kinase 1A)
- EGF (epidermal growth factor)
- ELK1 (ETS transcription factor ELK1)
- EML4 (EMAP like 4)
- EP300 (EP300 lysine acetyltransferase)
- EPHA5 (EPH receptor A5)
- EPHA6 (EPH receptor A6)
- ETV1 (ETS variant transcription factor 1)
- EXT2 (exostosin glycosyltransferase 2)
- FLI1 (Fli-1 proto-oncogene, ETS transcription factor)
- FLNA (filamin A)
- FN1 (fibronectin 1)
- GLYATL2 (glycine-N-acyltransferase like 2)
- GRIA3 (glutamate ionotropic receptor AMPA type subunit 3)
- HIF1A (hypoxia inducible factor 1 subunit alpha)
- HIP1 (huntingtin interacting protein 1)
- ILK (integrin linked kinase)
- ITPR2 (inositol 1,4,5-trisphosphate receptor type 2)
- JUNB (JunB proto-oncogene, AP-1 transcription factor subunit)
- KAT6B (lysine acetyltransferase 6B)
- KLK7 (kallikrein related peptidase 7)
- KMT2C (lysine methyltransferase 2C)
- LATS2 (large tumor suppressor kinase 2)
- LMTK1 (lemur tail kinase 1)
- LNX2 (ligand of numb-protein X 2)
- LPP (LIM domain containing preferred translocation partner in lipoma)
- MAP2K1 (mitogen-activated protein kinase kinase 1)
- MAP3K1 (mitogen-activated protein kinase kinase kinase 1)
- MAP3K14 (mitogen-activated protein kinase kinase kinase 14)
- MAPK10 (mitogen-activated protein kinase 10)
- MAPKAPK3 (MAPK activated protein kinase 3)
- MAPKBP1 (mitogen-activated protein kinase binding protein 1)
- MCL1 (MCL1 apoptosis regulator, BCL2 family member)
- MECOM (MDS1 and EVI1 complex locus)
- MMP1 (matrix metallopeptidase 1)
- MTOR (mechanistic target of rapamycin kinase)
- MYLK (myosin light chain kinase)
- MYLK4 (myosin light chain kinase family member 4)
- MYO3B (myosin IIIB)
- NAV3 (neuron navigator 3)
- NCAM1 (neural cell adhesion molecule 1)
- NCOA3 (nuclear receptor coactivator 3)
- NEK3 (NIMA related kinase 3)
- NFIA (nuclear factor I A)
- NFKB1 (nuclear factor kappa B subunit 1)
- NIPBL (NIPBL cohesin loading factor)
- NPRL2 (NPR2 like, GATOR1 complex subunit)
- NR1H2 (nuclear receptor subfamily 1 group H member 2)
- PAX3 (paired box 3)
- PDGFA (platelet derived growth factor subunit A)
- PDGFRA (platelet derived growth factor receptor alpha)
- PGR (progesterone receptor)
- PIK3C2A (phosphatidylinositol-4-phosphate 3-kinase catalytic subunit type 2 alpha)
- PIK3C2B (phosphatidylinositol-4-phosphate 3-kinase catalytic subunit type 2 beta)
- PIK3C2G (phosphatidylinositol-4-phosphate 3-kinase catalytic subunit type 2 gamma)
- PLCG1 (phospholipase C gamma 1)
- PML (PML nuclear body scaffold)
- PRKD2 (protein kinase D2)
- PRKDC (protein kinase, DNA-activated, catalytic subunit)
- RB1 (RB transcriptional corepressor 1)
- RECQL4 (RecQ like helicase 4)
- RET (ret proto-oncogene)
- ROBO2 (roundabout guidance receptor 2)
- RUNX2 (RUNX family transcription factor 2)
- SBDS (SBDS ribosome maturation factor)
- SMAD4 (SMAD family member 4)
- SNX19 (sorting nexin 19)
- SSU72 (SSU72 homolog, RNA polymerase II CTD phosphatase)
- STK32B (serine/threonine kinase 32B)
- TEC (tec protein tyrosine kinase)
- TLK1 (tousled like kinase 1)
- TMEM123 (transmembrane protein 123)
- TP53 (tumor protein p53)
- TPR (translocated promoter region, nuclear basket protein)
- TRPS1 (transcriptional repressor GATA binding 1)
- ULK2 (unc-51 like autophagy activating kinase 2)
- VEGFC (vascular endothelial growth factor C)
- WAS (WASP actin nucleation promoting factor)
- ZBTB16 (zinc finger and BTB domain containing 16)
- ZFP69B (ZFP69 zinc finger protein B)
- ZNF608 (zinc finger protein 608)
